GO term: nucleotide-excision repair factor 1 complex
Species: Mus musculus
Database: Gene Ontology annotations
Description: One of several protein complexes involved in nucleotide-excision repair; possesses DNA damage recognition and endodeoxynuclease activities. In S. cerevisiae, it is composed of Rad1p, Rad10p, and Rad14p; in human the subunits are ERCC4/XPF, ERCC1 and XPA, respectively.
Identifier: GO:0000110
Synonyms: NEF1 complex; XPA-ERCC1-ERCC4 complex
Parent terms: is a nucleotide-excision repair complex
Aspect: cellular component
Evidence codes: IBA biological aspect of ancestor; IEA electronic annotation; ISO sequence orthology

Genes annotated directly (3):
- Xpa (xeroderma pigmentosum, complementation group A): part of, IBA
- Ercc4 (excision repair cross-complementing rodent repair deficiency, complementation group 4): part of, IBA; IEA; ISO
- Ercc1 (excision repair cross-complementing rodent repair deficiency, complementation group 1): part of, IBA; IEA; ISO
